Organism: Homo sapiens
Source: Human Phenotype Ontology gene annotations

Genes with this phenotype in their diseases (3):
- BMPR1B (bone morphogenetic protein receptor type 1B): brachydactyly type A1D (OMIM:616849, 2/2)
- IHH (Indian hedgehog signaling molecule): brachydactyly type A1 (OMIM:112500); acrocapitofemoral dysplasia (OMIM:607778)
- ERI1 (exoribonuclease 1): Hoxha-Aliu syndrome (OMIM:620662, 1/1)

Phenotype: Short proximal phalanx of thumb
Hypoplastic (short) proximal phalanx of the thumb. In contrast to the proximal phalanges of the digits 2-5, the proximal phalanx of the thumb is embryologically equivalent to the middle phalanges of the other digits, whereas the first metacarpal is embryologically of phalangeal origin and as such equivalent to the proximal phalanges of the other digits.
Identifier: HP:0009638
Synonyms: Hypoplastic/small proximal phalanx of the thumb; Short proximal phalanges of thumb; Short proximal thumb bone; Short proximal thumb phalanx
Parent terms: is a Short middle phalanx of finger; is a Abnormality of the distal phalanx of the thumb; is a Aplasia/Hypoplasia of the proximal phalanx of the thumb; is a Short phalanx of the thumb
